# DNM3

Organism: Homo sapiens
Source: Enrichr library BioPlex 2017
Set type: proteins that physically interact with the named protein or belong to its complex
Resource: http://bioplex.hms.harvard.edu/

Genes (27):
ALMS1, BSG, CDKAL1, DNM1, DNM2, DNMBP, EFNB2, GRB2, GYPA, GYPB, HAUS8, IL1R2, KIF2C, LAMP1, LYPD3, LYPD6, RAPH1, SCN2B, SLC2A12, SNX1, SNX2, SNX5, SNX6, SNX9, THRB,
TMEM9B, ZBBX
